Organism: Macaca mulatta
Source: Gene Ontology annotations
Aspect: biological process
Evidence codes: IEA electronic annotation

Genes annotated directly (1):
- SLC6A18 (solute carrier family 6 member 18): involved in, IEA

GO term: renal amino acid absorption
A renal system process in which amino acids are taken up from the collecting ducts, glomerulus and proximal and distal loops of the nephron. In non-mammalian species, absorption may occur in related structures.
Identifier: GO:1990297
Parent terms: is a renal absorption
